Kinase: MINK1 (misshapen like kinase 1)
Species: Homo sapiens
Database: KEA3, HIPPIE library
Content: binding partners from HIPPIE

Interacting proteins (30):
ABI1 ACTA1 ATM CASKIN1 CDH1 ESR2 HNRNPL HSF1 HSP90AA1 HSP90AB1 IER5 KIFAP3 MAP1B NCK1 NCK2 NEDD4L NEFM NOP2 PICALM PKP4 PPP1R15A PTPRK RAP2A SPTBN2 TEX264
TRIM25 TSEN15 TUBA1B YWHAB YWHAZ
